Category: Transcription factor: ZF
Species: Caenorhabditis elegans
Database: WormCat

Genes (52):
- eor-1 (C2H2-type domain-containing protein;Zinc finger protein)
- nhr-291 (Nuclear receptor domain-containing protein)
- tag-68 (Mothers against decapentaplegic homolog)
- sptf-1 (Specificity protein transcription factor 1)
- mab-23 (DM domain-containing protein mab-23)
- sptf-2 (Specificity protein transcription factor 2)
- blmp-1 (B lymphocyte-induced maturation protein 1 homolog)
- dmd-10 (Doublesex- and mab-3-related transcription factor dmd-10)
- rnt-1 (Runt-related transcription factor rnt-1)
- klf-2 (Kruppel-like factor 2)
- hbl-1 (C2H2-type domain-containing protein;Hunchback-like protein)
- fozi-1 (Formin-homology and zinc finger domains protein 1)
- zfp-2 (Zinc finger protein zfp-2)
- odd-2 (Protein odd-skipped-related 2)
- K04C1.3 (Fork-head domain-containing protein)
- 2L52.1 (C2H2-type domain-containing protein)
- hinf-1 (C2H2-type domain-containing protein)
- dmd-8 (DM domain-containing protein)
- snai-1 (C2H2-type domain-containing protein)
- mab-3 (Protein male abnormal 3)
- sta-1 (Signal transducer and activator of transcription 1)
- klf-3 (Kruppel-like factor 3)
- dmd-3 (Doublesex- and mab-3-related transcription factor dmd-3)
- ref-2 (Zinc finger transcription factor ref-2)
- dmd-4 (Doublesex- and mab-3-related transcription factor dmd-4)
- che-1 (C2H2-type domain-containing protein;Transcription factor che-1)
- ham-1 (Stork-head box protein ham-1)
- zfh-2 (Zinc Finger and Homeobox;Zinc finger homeobox protein 4;Zinc finger protein)
- lsy-2 (Zinc finger protein lsy-2)
- Y67H2A.10 (C2H2-type domain-containing protein)
- sox-4 (Sex-determining region Y protein)
- hrpc-1 (RRM domain-containing protein)
- dmd-9 (DM domain-containing protein)
- peb-1 (FLYWCH-type zinc finger-containing protein peb-1)
- dmd-5 (Doublesex- and mab-3-related transcription factor dmd-5)
- T27A8.2 (Fork-head domain-containing protein)
- egl-46 (Transcription factor egl-46)
- lin-48 (Transcription factor ovo-like homolog lin-48)
- mab-9 (T-box protein 12)
- F26F4.8 (C2H2-type domain-containing protein)
- lin-26 (Transcription factor lin-26)
- dmd-7 (DM domain-containing protein)
- ces-1 (C2H2-type domain-containing protein)
- lin-31 (Protein lin-31)
- egrh-1 (Early growth response factor homolog 1)
- egl-43 (Zinc finger protein egl-43)
- sptf-3 (Specificity protein transcription factor 3)
- odd-1 (Protein odd-skipped-related 1)
- ztf-1 (Heterogeneous nuclear ribonucleoprotein C homolog)
- ztf-17 (Zinc finger transcription factor family protein 17)
- ztf-16 (Zinc finger protein ztf-16)
- sta-2 (Signal transducer and activator of transcription b)
